OxyR
Escherichia coli K-12, iModulonDB, PRECISE 278

Regulator: OxyR
Function: Peroxide reductases
Category: Stress Response
Method: independent component analysis of RNA-seq profiles; genes with weights of opposite sign move in opposite directions

Genes (8):
- grxA (reduced glutaredoxin 1): weight +0.309
- ahpF (alkyl hydroperoxide reductase, AhpF component): weight +0.219
- oxyR (DNA-binding transcriptional dual regulator OxyR): weight +0.208
- ahpC (alkyl hydroperoxide reductase, AhpC component): weight +0.182
- trxC (thioredoxin 2): weight +0.178
- katG (catalase/hydroperoxidase HPI): weight +0.171
- ccp (cytochrome c peroxidase): weight +0.143
- dps (DNA protection during starvation protein): weight +0.125
